TMEM243
Homo sapiens, miEAA, NPInter precursor

microRNAs (4):
- hsa-mir-107
- hsa-mir-196a-2
- hsa-mir-32
- hsa-mir-98
